MYH11 (Homo sapiens): relations recorded in MSigDB transcription factor motif sets

MYH11 has its expression controlled by GTF2A1; GTF2A2; MECOM; PDX1; SP1; SRF; TP53; YY1.